microRNA set: response to morphine (GO:0043278)
Species: Rattus norvegicus
Database: miEAA, GO Annotations indirect mature

microRNAs (6):
rno-miR-181c-5p rno-miR-199a-5p rno-miR-203a-3p rno-miR-21-5p rno-miR-27a-3p rno-miR-29a-3p
